pancreatic cancer cell
Homo sapiens, Harmonizome dataset TISSUES Curated Tissue Protein Expression Evidence Scores

Pancreatic cancer is a disease in which malignant (cancer) cells are found in the tissues of the pancreas. (BRENDA Tissue and Enzyme Source Ontology, BTO_0000584)

Set type: tissue
Association: protein-tissue associations by integrating evidence from manual literature curation
Measurement: association by literature curation

Genes (65):
- TMPRSS4 (transmembrane serine protease 4)
- NUP107 (nucleoporin 107)
- IGF2BP3 (insulin like growth factor 2 mRNA binding protein 3)
- KCNJ6 (potassium inwardly rectifying channel subfamily J member 6)
- EEF1G (eukaryotic translation elongation factor 1 gamma)
- MUC4 (mucin 4, cell surface associated)
- CRELD2 (CRELD disulfide isomerase 2)
- ZNF133 (zinc finger protein 133)
- ZNF140 (zinc finger protein 140)
- ZNF137P (zinc finger protein 137, pseudogene)
- ASPH (aspartate beta-hydroxylase)
- PCSK2 (proprotein convertase subtilisin/kexin type 2)
- EMC10 (ER membrane protein complex subunit 10)
- CBLC (Cbl proto-oncogene C)
- ENTPD4 (ectonucleoside triphosphate diphosphohydrolase 4)
- CINP (cyclin dependent kinase 2 interacting protein)
- NELFA (negative elongation factor complex member A)
- PAX4 (paired box 4)
- ZBTB17 (zinc finger and BTB domain containing 17)
- CAMK2D (calcium/calmodulin dependent protein kinase II delta)
- CCKBR (cholecystokinin B receptor)
- ZNF136 (zinc finger protein 136)
- ZNF143 (zinc finger protein 143)
- FOXM1 (forkhead box M1)
- ZNF138 (zinc finger protein 138)
- MUC17 (mucin 17, cell surface associated)
- ZNF142 (zinc finger protein 142)
- MSLN (mesothelin)
- KCNA5 (potassium voltage-gated channel subfamily A member 5)
- ZNF141 (zinc finger protein 141)
- ZNF154 (zinc finger protein 154)
- MSX1 (msh homeobox 1)
- SPINT2 (serine peptidase inhibitor, Kunitz type 2)
- CCDC167 (coiled-coil domain containing 167)
- ECH1 (enoyl-CoA hydratase 1)
- ADAM8 (ADAM metallopeptidase domain 8)
- MUC1 (mucin 1, cell surface associated)
- ZNF135 (zinc finger protein 135)
- RXFP4 (relaxin family peptide/INSL5 receptor 4)
- RAB6A (RAB6A, member RAS oncogene family)
- GLP1R (glucagon like peptide 1 receptor)
- CSF1 (colony stimulating factor 1)
- RIPK2 (receptor interacting serine/threonine kinase 2)
- ABCA10 (ATP binding cassette subfamily A member 10)
- GSTO2 (glutathione S-transferase omega 2)
- MAPK8IP2 (mitogen-activated protein kinase 8 interacting protein 2)
- MAPK8IP1 (mitogen-activated protein kinase 8 interacting protein 1)
- ZNF134 (zinc finger protein 134)
- ZNF155 (zinc finger protein 155)
- PPY (pancreatic polypeptide)
- ZBTB35 (zinc finger and BTB domain containing 35)
- ZKSCAN1 (zinc finger with KRAB and SCAN domains 1)
- CAMK2B (calcium/calmodulin dependent protein kinase II beta)
- KRAS (KRas proto-oncogene, GTPase)
- CTNNAL1 (catenin alpha like 1)
- VIP (vasoactive intestinal peptide)
- GNAL (G protein subunit alpha L)
- RPL17 (ribosomal protein L17)
- OAS3 (2'-5'-oligoadenylate synthetase 3)
- ZNF132 (zinc finger protein 132)
- HBS1L (HBS1 like translational GTPase)
- PTPRN (protein tyrosine phosphatase receptor type N)
- COQ2 (coenzyme Q2, polyprenyltransferase)
- HNRNPL (heterogeneous nuclear ribonucleoprotein L)
- GOLGA3 (golgin A3)
